Malacoplasma penetrans HF-2: curated Gene Ontology annotations
Source: UniProt-GOA
Evidence codes: ISS sequence or structural similarity

6-phosphofructokinase activity (molecular function, GO:0003872)
- pfkA (Probable ATP-dependent 6-phosphofructokinase): enables, ISS

glycerol kinase activity (molecular function, GO:0004370)
- glpK (Glycerol kinase): enables, ISS

glycine-tRNA ligase activity (molecular function, GO:0004820)
- glyQS (Glycine--tRNA ligase): enables, ISS

protein dimerization activity (molecular function, GO:0046983)
- glyQS: enables, ISS

cytoplasm (cellular component, GO:0005737)
- pfkA: located in, ISS

glycerol metabolic process (biological process, GO:0006071)
- glpK: involved in, ISS
